Organism: Drosophila melanogaster
Source: Alliance of Genome Resources curated wild-type expression

Genes expressed here (3):
- cad (caudal): (adult stage, in situ reporter) PMID:8824191; (pupal stage, in situ reporter) PMID:8824191
- ptc (patched): (embryonic stage, RNA in situ) PMID:2582494
- wg (wingless): (embryonic stage, transcript expression) PMID:16453776

Further genes annotated to more specific terms (15):
- pit (pitchoune)
- dsx (doublesex)
- Parp1 (Poly-(ADP-ribose) polymerase 1)
- Gr68a (Gustatory receptor 68a)
- Gmap (Golgi microtubule-associated protein)
- y (yellow)
- 18w (18 wheeler)
- Fhos (Formin homology 2 domain containing)
- ine (inebriated)
- elav (embryonic lethal abnormal vision)
- NaCP60E (Na channel protein 60E)
- Dll (Distal-less)
- mthl1 (methuselah-like 1)
- Cyp49a1 (Cytochrome P450 49a1)
- hry (hairy)

Structure: analia
The set of external structures of adult abdominal segment 10 that makes up the anal apparatus (Rice et al., 2019; McQueen et al., 2022). It develops from the anal primordium of the genital disc (Casares et al., 1997; Keisman et al., 2001).
Identifier: FBbt:00004823
Parent terms: is a anatomical structure; part of adult abdominal segment 10; part of adult external abdomen; part of terminalia
Child terms with annotated genes: female analia (2); male analia (15)
